Compound: quercitrin
Species: Homo sapiens
Database: DSigDB
Evidence: PubChem bioassay activity

Targets (10):
- ABL1 (ABL proto-oncogene 1, non-receptor tyrosine kinase)
- ALPI (alkaline phosphatase, intestinal)
- GFER (growth factor, augmenter of liver regeneration)
- GSK3A (glycogen synthase kinase 3 alpha): AC50_uM 29.77 uM
- P4HB (prolyl 4-hydroxylase subunit beta): AC50_uM 2.48 uM
- PAFAH1B3 (platelet activating factor acetylhydrolase 1b catalytic subunit 3)
- POLI (DNA polymerase iota): Potency 35.4813 uM
- POLK (DNA polymerase kappa): Potency 44.6684 uM
- PSIP1 (PC4 and SRSF1 interacting protein 1): IC50 2.606 uM
- RIN1 (Ras and Rab interactor 1)
